GO term: deoxyribonuclease V activity
Species: Escherichia coli K-12
Database: Gene Ontology annotations
Description: Catalysis of the endonucleolytic cleavage at apurinic or apyrimidinic sites to products with a 5'-phosphate.
Identifier: GO:0043737
Synonyms: endodeoxyribonuclease V
Parent terms: is a DNA endonuclease activity, producing 5'-phosphomonoesters
Aspect: molecular function
Evidence codes: IBA biological aspect of ancestor; IDA direct assay; IEA electronic annotation

Genes annotated directly (1):
- nfi (endonuclease V): enables, IDA PMID:8206931; IEA; IBA
